Set: Organelle
Species: Homo sapiens
Database: Harmonizome dataset COMPARTMENTS Curated Protein Localization Evidence Scores 2025
Description: Organized structure of distinctive morphology and function. Includes the nucleus, mitochondria, plastids, vacuoles, vesicles, ribosomes and the cytoskeleton, and prokaryotic structures such as anammoxosomes and pirellulosomes. Excludes the plasma membrane. (Gene Ontology, GO_0043226)
Link: http://amigo.geneontology.org/amigo/term/GO:0043226
Set type: cellular component
Association: protein-cellular component associations by integrating evidence from manual literature curation
Measurement: association by literature curation

Genes (1000):
ITGA8 CPEB2 LPAR1 MPDU1 LPCAT3 LMBR1L TUNAR SUGCT SLC17A6 SLC17A3 FUBP3 NPY2R FKBP10 PLA2G3 CCDC78 MAP10 CCP110 RPL18A CLEC18A CLEC18B ZBTB7A PPP1R21 ADAM15 ADAM19 PLTP
SAMSN1 UNKL MPHOSPH9 TNNT1 BHMT CLMP MTM1 FAM76B ELP6 DONSON SPATA16 GPR143 DAGLA RIPK2 ZNF418 ABLIM2 DAOA SPDL1 CRYZL1 SLC35F1 KLHL15 ZNF655 RAPGEF2 POC1A POC1B
WDR12 SLC25A36 PCID2 LGALS12 MOB4 TRIM7 SSX2IP PXYLP1 RGS2 SLC35D4 BCL2L14 BCL2L12 BLOC1S6 SLC38A7 OCA2 CDIP1 ERH IDI1 ATP10A TRABD2A TRABD2B TYMS CTSO AFF2 GPR62
GPR61 SCD5 PEX11G WDR91 USP19 IFFO1 UBAC2 ZNF513 DYNLT3 NCKAP5L SCO1 ACSBG1 ACSBG2 EIF5AL1 SCNN1B ZNF750 SMIM14 ANKRD53 FAM91A1 RBM20 EPHA5 ZFYVE21 SLC37A1 NRDE2 CASD1
RCE1 ABCB7 GADD45B GADD45G STIM2 TBCCD1 CAMLG PTPN22 DAAM1 SAMD1 TTC17 SLC31A1 SLC31A2 EPG5 CATIP KIAA1217 LACRT AADAC RNF125 PATE4 PHLPP1 CEP112 CHKA ZNF83 CCDC77
ACY1 SH3GLB1 HELQ MYADM HMCES ZDHHC22 CLEC18C CARS2 SERPINA5 FOXRED2 ALMS1 TMEM138 XK CRHR1 FCHO2 LIMCH1 DENND2A NBAS TNFRSF10A UBE2G2 APBB2 SNX30 SNX33 IRGC TRIM55
TRIM54 TRIM52 NUS1 MAB21L2 HTN1 PAGE4 CPA4 ABL2 SRP54 CYP4F22 COX19 YRDC SDF2L1 NPFFR1 CDK11A CDK11B SCRN1 SLC52A3 TMEM203 TMEM68 JAKMIP1 DNAJC16 DNAJC10 SCML2 DUOX1
FIS1 RNFT1 LEPROT DCLK2 UBE3B NAA20 TBC1D16 CNOT12 LAPTM4A LAPTM4B ESYT2 ESYT3 DSCC1 PXMP2 AQP9 LZTR1 PIH1D1 KLHL2 KLHL1 BSCL2 AVL9 HSD17B13 GPR15 GPR19 ZNRF4
TESPA1 POF1B CMC2 HDAC11 ZBP1 RAP1GAP AHDC1 FAM8A1 ODF2L PLAA NUP93 CT55 ERICH3 CHFR ASAP2 CALCRL ARHGAP24 PPAN-P2RY11 DAZ1 ALPK1 GLYATL2 ACRV1 SULF2 RND3 LRRC49
PWWP2A CNTROB MAGEA2B NPAT ENDOV FLVCR2 TMCC2 TMCC3 CCDC57 CABP7 CABP2 CABP1 FBXO38 SLC25A52 SLC25A51 SSUH2 ACBD6 RNF19A NEK3 CCSAP NEK8 CCDC9 TRMT2B MPC1L JMJD7
JMJD8 SIGMAR1 ZNHIT3 SMIM22 TBPL2 DTWD2 DTWD1 LMTK2 ZFP69B TM9SF4 MEPCE PLA2G4B UGT3A1 CIDEC FAM174B PTPN3 ZMYND12 TSPAN32 FNIP1 RAB39B ZNF675 PRSS57 PRSS50 VAPB IFIH1
WDR45B EIF4E2 TMSB10 AGRP RUFY4 TIGAR GSAP BAG4 ZNF385B PEAK1 KANK2 ABHD2 MAPK15 TBC1D25 TBC1D2B SLC27A5 ALOX5AP ACKR1 ARHGEF2 TECRL FAM53B GABPB2 PAQR4 SIL1 ADGRF5
LDAH CEP76 CEP78 USP17L2 EPDR1 SLC30A10 STARD13 STARD9 MT1E MT1F MMP2 CYP4Z1 RHBDF1 CCDC28B LOC102724428 HECW2 FGF12 FGF10 KCNJ18 TMX1 CDC42SE2 CDC42SE1 GEMIN7 ZC3H3 RADIL
APOL2 NAT14 MIPOL1 CIAO1 TRPM6 TRPM1 USP17L26 USP17L24 USP17L25 CECR2 TSKS FER FES MAPK8IP1 ANKRD9 RCC2 DUOXA1 DUOXA2 ABCD1 GPATCH11 ADRA1B GEMIN6 RALY DNAJB8 NENF
PPP1R35 INPP5K HTN3 PUS7 OSER1 STRADB TAS2R43 KCTD5 CEP95 USPL1 ZFYVE19 CDAN1 KCNK16 KCNK12 SCLT1 ALG11 GATC TNMD CLN8 SCTR DCAF12 KLHL21 C2CD2L AFG2B PRCD
DMWD ZFP36 LOXL3 SLC25A25 POFUT1 SNX13 SNX11 ICAM1 TMEM87A TRIM71 MMADHC ZFC3H1 CLEC2D GPRASP2 XPO7 GIT2 SLIT3 GALT CYGB METTL18 METTL16 METTL15 DUS1L GRM4 GRM6
CEP44 CEP41 TMEM223 DHRS7 DHRSX HRK METTL21C MARVELD2 SETD4 TLN2 TMEM167B TMEM167A FAM161A FAM161B STYXL1 SGCD RPL37 PANO1 BLOC1S5 BLOC1S3 EMC3 EMC2 EMC7 EMC6 EMC4
AARS2 EXOC4 EXOC8 SIMC1 SSH1 BOLA1 RBM33 RBM38 TP53INP2 ZNF804A UPP2 WHAMM TMEM39A SLC22A4 ZC4H2 KCNU1 ZNF263 ZNF268 FTSJ1 DERL2 DERL3 CORO2B SPACA7 STK36 STK38
CLEC16A SCAP BRPF3 SPX UGCG THSD1 ASGR2 VCX GALR3 GALR2 RNF135 MRC1 ANAPC13 CEP55 ZFAND1 SLC39A14 CEP126 EVI5 RASSF1 TTC4 PRDM10 PRDM11 QRSL1 ZFP36L1 ZFYVE28
CMTR2 SLC37A3 SLC37A4 CDK10 MMP27 CNOT6L DDX27 PEX26 CRYGC WWC1 QTMAN LARP1 TMEM127 S100A5 BIRC2 ZNF341 CCDC38 CCDC34 ANKK1 STC1 SGTA PFDN2 PFDN4 HMGN2 NUDT16L1
MAD1L1 TTLL6 DAB2IP FERMT1 ROMO1 KCNE3 ZNF451 KCNIP4 SLCO1B1 DZIP1L ARRDC2 ARRDC3 RABGAP1L CEP97 FBXW7 TGFBR1 TUB PER3 RPUSD3 CAMK1D RDH11 TLK2 RPL39 SDF2 MDFIC
WRNIP1 TSC22D1 HAS2 HAS3 TRPV3 FGFR4 SAV1 FGFR2 FGFR1 STRA8 HAUS4 HAUS5 HAUS2 TNFAIP1 LMBR1 DEFB106A DEFB106B GFI1 HINFP SLC39A8 SLC39A9 SLC39A4 RET KCNRG FAM184A
GIMAP7 MYEF2 OOEP CORO1C MIDN SIRT4 ARHGAP11A ARHGAP11B CARTPT PGAP3 GYPC WNK1 RPE65 SNX7 SNX4 GABRA2 SLC30A1 EML3 EML1 DRAM1 ASB10 ARMC1 PRX NUDT1 NUDT3
NUDT6 EPHX3 CACNA1A TTL MBD3L2 PEX10 PEX13 PEX16 TMEM198 CALN1 RNF43 DCUN1D5 TEC FFAR4 RAP2A OSBPL8 GPR137C GPR137B DCDC1 TMEM174 TMEM175 TMEM100 CDKN2B SKOR2 PHB2
ZNF37A GSKIP SPICE1 COLGALT1 CCDC61 PDZD8 ZBTB40 ZBTB48 TREX1 ATXN2 MICALL1 SYNJ2BP TRPC4 TPD52 TCHH EMC10 PNMA1 BOLA2B CEP295 TNNT3 PDLIM1 QKI TM4SF5 IER3 MBLAC1
LYST TNNI2 SLC35G1 TMTC4 TMTC3 GAN LNX1 CD164 CRBN ATE1 MAGEA2 MAGEA1 TRIM13 TRIM16 BTK MTBP UMPS PRICKLE3 SLC16A11 SPINK2 LOC102724560 TMEM120A MN1 ANKRD26 ADA
CELF3 TANGO2 PLCG1 SLC46A1 PNPT1 ALOX15 ADCK2 DNER IFITM3 IFITM1 SLC26A4 SLC26A7 SLC26A8 LRRC8E LRRC8A SACK1G BNIPL AKAP14 WDR81 MAP9 QRICH2 ARHGEF7 JTB ZNF501 CCNB1IP1
SLC5A7 HMGXB4 ZCCHC4 SPOCK1 NAA60 ZNF10 PLEKHG4B MYBPHL ENPP7 IL4I1 HMGCLL1 HLCS CCDC116 CCDC117 IPO13 XPNPEP2 TMEM14A TMEM147 RTKN2 SRSF1 CISD3 PIGB PIGV PIGY ATG2A
CRY1 PRLHR DZANK1 PET117 TCP11L1 SLC22A17 SLC22A14 ZNF91 KRTDAP ACTRT1 SPSB3 OR2A4 ATP13A3 CTBS LIPG RALGDS TXLNG FAM170A ACOT8 SLFN14 TMEM9B KLHL31 PEX6 SVEP1 TSSC4
PTPRE IFIT2 WDR37 SLC25A12 CCDC15 CCDC18 PANX1 ZBTB16 TRIM63 SERTAD3 FGFRL1 KIZ TNFRSF1A DIS3L2 CCR6 DAO SLC50A1 RAB11FIP4 PEX12 KCNG3 NUBP2 SH3PXD2A CUL5 CUL7 DOLK
TMEM237 MIB1 VASH1 ACP5 CACNA1S TMEM18 DEPTOR UGT2B28 PRSS16 MEX3A MTMR9 MTMR6 MTMR4 DEPDC1 DEPDC5 SCYL1 SGSM2 SGSM1 MUL1 NINL TLR1 TLR6 SMCHD1 BCL10 ZNF777
GZMA NAA30 SLC45A2 DMXL2 EARS2 RSRP1 PRR11 RNF26 TMEM41B SLC12A1 SLC12A3 GKN1 MTSS1 FOXI3 APOLD1 CCR5 CYP4V2 PABPC4 TACR3 TACR2 YTHDF3 YTHDF1 ST3GAL2 CEP135 MON1A
MON1B RBM47 ADI1 EXPH5 PPP1CC ABHD11 ABHD12 PCDH11Y TEX9 ARHGAP10 DDX18 ARFIP1 NCLN PLEK2 GPR137 GPR83 GPR85 CCDC102B FASLG DPY19L3 SLC35A5 ABCB10 MMD2 METTL8 METTL9
METTL4 METTL6 AP5M1 PYROXD1 DYNAP ANKRD13A SLC41A3 FBXO28 STRN3 CSAG1 HSH2D FAM47E-STBD1 SPC25 TMEM170A TBC1D7 TRIOBP TEP1 SAMD9L SH3BP1 SRP72 REP15 SPATC1 GNB1L UNC119 MFSD8
SCAMP5 TSPAN4 SERAC1 THBS2 FCMR DOK1 TMEM260 PELI1 CYP4F2 SEPHS1 ZPR1 ADRB1 RPL29 RPL21 TRIM31 FPGT-TNNI3K IQCF1 TMPRSS4 ABCC12 ZMYM2 ANO9 ANO7 UTF1 CCNL1 NOMO2
SLC2A6 TBC1D30 TBC1D31 TMEM126A PLCZ1 SPRR2A SPRR2B KRT82 ASB11 ELOVL4 OR51E2 HOXC12 RTTN KIR2DL4 OTUD5 ACER2 ACER3 TNNC2 ZG16 PHF14 PHF13 PUS10 WDR83OS CAPN6 GRAMD4
POMGNT1 PHIP RNF144B FKBP3 ST6GALNAC1 ROPN1B NCKIPSD HAO2 BTBD2 NOM1 CIP2A MCRIP2 SELENOF SPOUT1 PUM3 HDGFL2 JPT2 KIFBP MMUT TLE5 NRDC MCRIP1 EIPR1 ETFRF1 SPINDOC
CENATAC GPAT3 RELCH RETREG3 NBDY CARMIL2 GRAMD2B PRUNE1 COPS9 ARMH3 CARNMT1 CFAP65 SELENON MRNIP ENTR1 TSPOAP1 PLPP3 ANTKMT PLPP2 H1-2 HEXD MINDY4 TMEM94 SMIM26 AFG1L
OBI1 PHETA1 DIPK2A OTULINL CYBC1 DENND10 PGAP4 STIMATE TMEM35A PLPPR4 ENTREP1 LDAF1 G6PC1 LARGE1 BLTP3B INKA1 POU2AF3 NTMT2 SMIM29 CATSPERE BLTP3A LYSET CPLANE2 MATCAP1 TENT5B
NUPR2 PHETA2 MARCHF9 ODAD2 NDUFAF8 CATSPERZ COA8 FMC1-LUC7L2 H2BW1 H2BW2 DNAAF6 CATSPERT TMEM238L SPAAR SMIM45 MARCHF4 SMIM30 RTL10 SRARP AFG2A SLC39A13-AS1 MIURF VMA12 VMA22 CIMIP2B
